Organism: Macaca mulatta
Source: Gene Ontology annotations
Aspect: biological process
Evidence codes: IBA biological aspect of ancestor; IEA electronic annotation; ISS sequence or structural similarity

Genes annotated directly (1):
- ST3GAL6 (ST3 beta-galactoside alpha-2,3-sialyltransferase 6): involved in, IEA; ISS; IBA

Genes annotated directly: involved in, IEA (127):
- GALNT17 (polypeptide N-acetylgalactosaminyltransferase 17)
- B3GAT1 (beta-1,3-glucuronyltransferase 1)
- A0A5F7ZUL7
- B4GALT2 (beta-1,4-galactosyltransferase 2)
- CHST4 (carbohydrate sulfotransferase 4)
- B4GALT4 (beta-1,4-galactosyltransferase 4)
- B3GALT5 (beta-1,3-galactosyltransferase 5)
- GCNT2 (glucosaminyl (N-acetyl) transferase 2)
- EXTL3 (exostosin like glycosyltransferase 3)
- FUT9 (fucosyltransferase 9)
- POFUT4 (protein O-fucosyltransferase 4)
- NDUFA9 (NADH:ubiquinone oxidoreductase subunit A9)
- CRPPA (CDP-L-ribitol pyrophosphorylase A)
- OGT (O-linked N-acetylglucosamine (GlcNAc) transferase)
- B3GAT3 (beta-1,3-glucuronyltransferase 3)
- GALNT9 (polypeptide N-acetylgalactosaminyltransferase 9)
- FUT7 (fucosyltransferase 7)
- A0A5F7ZJX0
- EXPH5 (exophilin 5)
- B3GNT6 (UDP-GlcNAc:betaGal beta-1,3-N-acetylglucosaminyltransferase 6)
- ST8SIA3 (ST8 alpha-N-acetyl-neuraminide alpha-2,8-sialyltransferase 3)
- ST8SIA1 (ST8 alpha-N-acetyl-neuraminide alpha-2,8-sialyltransferase 1)
- GALNT6 (polypeptide N-acetylgalactosaminyltransferase 6)
- ALG2 (ALG2 alpha-1,3/1,6-mannosyltransferase)
- LOC715641 (oligosaccharyltransferase complex subunit OSTC)
- A0A5F8A7H3
- B3GALT9 (beta-1,3-galactosyltransferase 9)
- NPC1 (NPC intracellular cholesterol transporter 1)
- TMTC3 (transmembrane O-mannosyltransferase targeting cadherins 3)
- SLC35G6 (solute carrier family 35 member G6)
- DPM2 (dolichyl-phosphate mannosyltransferase subunit 2, regulatory)
- RPN1 (ribophorin I)
- DOLPP1 (dolichyldiphosphatase 1)
- POMGNT1 (protein O-linked mannose N-acetylglucosaminyltransferase 1 (beta 1,2-))
- EXT2 (exostosin glycosyltransferase 2)
- ST8SIA2 (ST8 alpha-N-acetyl-neuraminide alpha-2,8-sialyltransferase 2)
- B4GALT1 (beta-1,4-galactosyltransferase 1)
- GALNT15 (polypeptide N-acetylgalactosaminyltransferase 15)
- MGAT2 (alpha-1,6-mannosyl-glycoprotein 2-beta-N-acetylglucosaminyltransferase)
- B3GAT2 (beta-1,3-glucuronyltransferase 2)
- GALNT12 (polypeptide N-acetylgalactosaminyltransferase 12)
- C1GALT1 (core 1 synthase, glycoprotein-N-acetylgalactosamine 3-beta-galactosyltransferase 1)
- FUT8 (fucosyltransferase 8)
- TMTC4 (transmembrane O-mannosyltransferase targeting cadherins 4)
- ST8SIA5 (ST8 alpha-N-acetyl-neuraminide alpha-2,8-sialyltransferase 5)
- GALNT1 (polypeptide N-acetylgalactosaminyltransferase 1)
- MGAT4B (alpha-1,3-mannosyl-glycoprotein 4-beta-N-acetylglucosaminyltransferase B)
- POGLUT1 (protein O-glucosyltransferase 1)
- ALG11 (ALG11 alpha-1,2-mannosyltransferase)
- MGAT5B (alpha-1,6-mannosylglycoprotein 6-beta-N-acetylglucosaminyltransferase B)
- POFUT3 (protein O-fucosyltransferase 3)
- B3GNT5 (UDP-GlcNAc:betaGal beta-1,3-N-acetylglucosaminyltransferase 5)
- GALNT13 (polypeptide N-acetylgalactosaminyltransferase 13)
- B3GNT9 (UDP-GlcNAc:betaGal beta-1,3-N-acetylglucosaminyltransferase 9)
- ST6GALNAC6 (ST6 N-acetylgalactosaminide alpha-2,6-sialyltransferase 6)
- STT3A (STT3 oligosaccharyltransferase complex catalytic subunit A)
- GALNT16 (polypeptide N-acetylgalactosaminyltransferase 16)
- TNIP1 (TNFAIP3 interacting protein 1)
- RPN2 (ribophorin II)
- MGAT4A (alpha-1,3-mannosyl-glycoprotein 4-beta-N-acetylglucosaminyltransferase A)
- DPAGT1 (dolichyl-phosphate N-acetylglucosaminephosphotransferase 1)
- UGGT2
- ST8SIA4 (ST8 alpha-N-acetyl-neuraminide alpha-2,8-sialyltransferase 4)
- MGAT1 (alpha-1,3-mannosyl-glycoprotein 2-beta-N-acetylglucosaminyltransferase)
- B3GNT8 (UDP-GlcNAc:betaGal beta-1,3-N-acetylglucosaminyltransferase 8)
- B3GNT3 (UDP-GlcNAc:betaGal beta-1,3-N-acetylglucosaminyltransferase 3)
- COG3 (component of oligomeric golgi complex 3)
- GALNT18 (polypeptide N-acetylgalactosaminyltransferase 18)
- COG7 (component of oligomeric golgi complex 7)
- GALNT10 (polypeptide N-acetylgalactosaminyltransferase 10)
- B3GNT4 (UDP-GlcNAc:betaGal beta-1,3-N-acetylglucosaminyltransferase 4)
- DAD1 (defender against cell death 1)
- ALG8 (ALG8 alpha-1,3-glucosyltransferase)
- FUT1 (fucosyltransferase 1)
- ST6GALNAC5 (ST6 N-acetylgalactosaminide alpha-2,6-sialyltransferase 5)
- B3GALT6 (beta-1,3-galactosyltransferase 6)
- POFUT2 (protein O-fucosyltransferase 2)
- DPM1 (dolichyl-phosphate mannosyltransferase subunit 1, catalytic)
- GALNT5 (polypeptide N-acetylgalactosaminyltransferase 5)
- POGLUT2 (protein O-glucosyltransferase 2)
- B4GAT1 (beta-1,4-glucuronyltransferase 1)
- LOC722582
- B3GALNT2 (beta-1,3-N-acetylgalactosaminyltransferase 2)
- SRD5A3 (steroid 5 alpha-reductase 3)
- B3GALT2 (beta-1,3-galactosyltransferase 2)
- STT3B (STT3 oligosaccharyltransferase complex catalytic subunit B)
- ST6GALNAC4 (ST6 N-acetylgalactosaminide alpha-2,6-sialyltransferase 4)
- POMT1 (protein O-mannosyltransferase 1)
- ST6GALNAC2 (ST6 N-acetylgalactosaminide alpha-2,6-sialyltransferase 2)
- UGGT1
- B4GALT7 (beta-1,4-galactosyltransferase 7)
- B4GALT3 (beta-1,4-galactosyltransferase 3)
- DDOST (dolichyl-diphosphooligosaccharide--protein glycosyltransferase non-catalytic subunit)
- B3GNT7 (UDP-GlcNAc:betaGal beta-1,3-N-acetylglucosaminyltransferase 7)
- ALG9 (ALG9 alpha-1,2-mannosyltransferase)
- POMT2 (protein O-mannosyltransferase 2)
- GOLPH3 (golgi phosphoprotein 3)
- LARGE1 (LARGE xylosyl- and glucuronyltransferase 1)
- MAGT1 (magnesium transporter 1)
- MGAT5 (alpha-1,6-mannosylglycoprotein 6-beta-N-acetylglucosaminyltransferase)
- GALNT11 (polypeptide N-acetylgalactosaminyltransferase 11)
- ST6GAL1 (ST6 beta-galactoside alpha-2,6-sialyltransferase 1)
- B4GALT6 (beta-1,4-galactosyltransferase 6)
- POMGNT2 (protein O-linked mannose N-acetylglucosaminyltransferase 2 (beta 1,4-))
- TMTC2 (transmembrane O-mannosyltransferase targeting cadherins 2)
- B3GALT4 (beta-1,3-galactosyltransferase 4)
- GALNT2 (polypeptide N-acetylgalactosaminyltransferase 2)
- EXTL1 (exostosin like glycosyltransferase 1)
- TMTC1 (transmembrane O-mannosyltransferase targeting cadherins 1)
- GALNT14 (polypeptide N-acetylgalactosaminyltransferase 14)
- TUSC3 (tumor suppressor candidate 3)
- GALNT3 (polypeptide N-acetylgalactosaminyltransferase 3)
- EXT1 (exostosin glycosyltransferase 1)
- GALNTL6 (polypeptide N-acetylgalactosaminyltransferase like 6)
- GALNT4 (polypeptide N-acetylgalactosaminyltransferase 4)
- GCNT1 (glucosaminyl (N-acetyl) transferase 1)
- OSTC (oligosaccharyltransferase complex non-catalytic subunit)
- ALG12 (ALG12 alpha-1,6-mannosyltransferase)
- B3GALNT1 (beta-1,3-N-acetylgalactosaminyltransferase 1)
- ST6GALNAC3 (ST6 N-acetylgalactosaminide alpha-2,6-sialyltransferase 3)
- B3GNT2 (UDP-GlcNAc:betaGal beta-1,3-N-acetylglucosaminyltransferase 2)
- CHST6 (carbohydrate sulfotransferase 6)
- GALNT7 (polypeptide N-acetylgalactosaminyltransferase 7)
- ALG6 (ALG6 alpha-1,3-glucosyltransferase)
- POFUT1 (protein O-fucosyltransferase 1)
- B3GALT1 (beta-1,3-galactosyltransferase 1)
- ST6GAL2 (ST6 beta-galactoside alpha-2,6-sialyltransferase 2)

Genes annotated directly: involved in, IBA; IEA (4):
- ALG3 (ALG3 alpha-1,3- mannosyltransferase)
- B4GALT5 (beta-1,4-galactosyltransferase 5)
- ST3GAL1 (ST3 beta-galactoside alpha-2,3-sialyltransferase 1)
- ST6GALNAC1 (ST6 N-acetylgalactosaminide alpha-2,6-sialyltransferase 1)

Genes annotated directly: involved in, IEA; IBA (5):
NUS1 ST3GAL2 ST3GAL3 ST3GAL4 ST3GAL5

Genes annotated directly: involved in, IBA (5):
LOC704947, ALG1, GMPPB, FKTN, GAL3ST2

Further genes annotated to more specific terms (98):
- XXYLT1 (xyloside xylosyltransferase 1)
- BMPR1B (bone morphogenetic protein receptor type 1B)
- HS3ST3A1 (heparan sulfate-glucosamine 3-sulfotransferase 3A1)
- NDST2 (N-deacetylase and N-sulfotransferase 2)
- GANAB (glucosidase II alpha subunit)
- PMM2 (phosphomannomutase 2)
- KRTCAP2 (keratinocyte associated protein 2)
- MAN1A2 (mannosidase alpha class 1A member 2)
- MGAT4C (MGAT4 family member C)
- CHST3 (carbohydrate sulfotransferase 3)
- GLCE (glucuronic acid epimerase)
- C1GALT1C1 (C1GALT1 specific chaperone 1)
- CHST11 (carbohydrate sulfotransferase 11)
- ALG10 (ALG10 alpha-1,2-glucosyltransferase)
- GNPTAB (N-acetylglucosamine-1-phosphate transferase subunits alpha and beta)
- CHPF (chondroitin polymerizing factor)
- ALG14 (ALG14 UDP-N-acetylglucosaminyltransferase subunit)
- CHST1 (carbohydrate sulfotransferase 1)
- PRKCSH (PRKCSH beta subunit of glucosidase II)
- PMM1 (phosphomannomutase 1)
- HS3ST5 (heparan sulfate-glucosamine 3-sulfotransferase 5)
- YAF2 (YY1 associated factor 2)
- ANGPT1 (angiopoietin 1)
- PGM3 (phosphoglucomutase 3)
- XYLT1 (xylosyltransferase 1)
- UGDH (UDP-glucose 6-dehydrogenase)
- FAM20B (FAM20B glycosaminoglycan xylosylkinase)
- GXYLT1 (glucoside xylosyltransferase 1)
- XYLT2 (xylosyltransferase 2)
- MAN2A1 (mannosidase alpha class 2A member 1)
- MAN1A1 (mannosidase alpha class 1A member 1)
- CHPF2 (chondroitin polymerizing factor 2)
- ALG13 (ALG13 UDP-N-acetylglucosaminyltransferase subunit)
- HS3ST4 (heparan sulfate-glucosamine 3-sulfotransferase 4)
- B3GLCT (beta 3-glucosyltransferase)
- MOGS (mannosyl-oligosaccharide glucosidase)
- KIF17 (kinesin family member 17)
- LOC699789 (putative C-mannosyltransferase DPY19L2)
- MAN2A2 (mannosidase alpha class 2A member 2)
- TET3 (tet methylcytosine dioxygenase 3)
- MPDU1 (mannose-P-dolichol utilization defect 1)
- CHSY3 (chondroitin sulfate synthase 3)
- ENGASE (endo-beta-N-acetylglucosaminidase)
- BMPR2 (bone morphogenetic protein receptor type 2)
- DSEL (dermatan sulfate epimerase like)
- CSGALNACT2 (chondroitin sulfate N-acetylgalactosaminyltransferase 2)
- ENTPD5 (ectonucleoside triphosphate diphosphohydrolase 5)
- PXYLP1 (2-phosphoxylose phosphatase 1)
- UST (uronyl 2-sulfotransferase)
- CANT1 (calcium activated nucleotidase 1)
- HS6ST1 (heparan sulfate 6-O-sulfotransferase 1)
- HS6ST3 (heparan sulfate 6-O-sulfotransferase 3)
- RFT1 (RFT1 glycolipid translocator homolog)
- ALG5 (ALG5 dolichyl-phosphate beta-glucosyltransferase)
- TET2 (tet methylcytosine dioxygenase 2)
- DHDDS (dehydrodolichyl diphosphate synthase subunit)
- CHST9 (carbohydrate sulfotransferase 9)
- HS2ST1 (heparan sulfate 2-O-sulfotransferase 1)
- COLGALT1 (collagen beta(1-O)galactosyltransferase 1)
- GXYLT2 (glucoside xylosyltransferase 2)
- NDST1 (N-deacetylase and N-sulfotransferase 1)
- UBE2J1 (ubiquitin conjugating enzyme E2 J1)
- DERL3 (derlin 3)
- PLOD3 (procollagen-lysine,2-oxoglutarate 5-dioxygenase 3)
- OST4 (oligosaccharyltransferase complex subunit 4, non-catalytic)
- GORAB (golgin, RAB6 interacting)
- LOC114673061
- SLC10A7 (solute carrier family 10 member 7)
- HS3ST2 (heparan sulfate-glucosamine 3-sulfotransferase 2)
- CHST8 (carbohydrate sulfotransferase 8)
- HS6ST2 (heparan sulfate 6-O-sulfotransferase 2)
- CHST7 (carbohydrate sulfotransferase 7)
- MGAT4F (MGAT4 family, member F)
- POMK (protein O-mannose kinase)
- FKRP (fukutin related protein)
- C1GALT1C1L (C1GALT1 specific chaperone 1 like)
- GANC (glucosidase alpha, neutral C)
- CHST12 (carbohydrate sulfotransferase 12)
- CNN3 (calponin 3)
- MGAT4E (MGAT4 family member E)
- CHSY1 (chondroitin sulfate synthase 1)
- LARGE2 (LARGE xylosyl- and glucuronyltransferase 2)
- IGF1 (insulin like growth factor 1)
- HS3ST1 (heparan sulfate-glucosamine 3-sulfotransferase 1)
- MGAT4D (MGAT4 family member D)
- TMEM258 (transmembrane protein 258)
- CHST10 (carbohydrate sulfotransferase 10)
- SLC35B2 (solute carrier family 35 member B2)
- CHST13 (carbohydrate sulfotransferase 13)
- NDST4 (N-deacetylase and N-sulfotransferase 4)
- HS3ST6 (heparan sulfate-glucosamine 3-sulfotransferase 6)
- RXYLT1 (ribitol xylosyltransferase 1)
- MAN1B1 (mannosidase alpha class 1B member 1)
- MAN1C1 (mannosidase alpha class 1C member 1)
- CSGALNACT1 (chondroitin sulfate N-acetylgalactosaminyltransferase 1)
- NDST3 (N-deacetylase and N-sulfotransferase 3)
- EOGT (EGF domain specific O-linked N-acetylglucosamine transferase)
- DSE (dermatan sulfate epimerase)

GO term: glycoprotein biosynthetic process
The chemical reactions and pathways resulting in the formation of glycoproteins, a protein that contains covalently bound glycose (i.e. monosaccharide) residues; the glycose occurs most commonly as oligosaccharide or fairly small polysaccharide but occasionally as monosaccharide.
Identifier: GO:0009101
Synonyms: glycoprotein anabolism; glycoprotein biosynthesis; glycoprotein formation; glycoprotein synthesis
Parent terms: is a macromolecule biosynthetic process; is a glycoprotein metabolic process; is a carbohydrate derivative biosynthetic process
Child terms with annotated genes: protein N-linked glycosylation (82); N-glycan processing (22); protein O-linked glycosylation (110); protein C-linked glycosylation (1); proteoglycan biosynthetic process (55); protein post-translational transfer of dolichol-linked oligosaccharide (1); protein co-translational transfer of dolichol-linked oligosaccharide (2)
